TANNING
Homo sapiens, Enrichr library GWAS Catalog 2025

Set type: genes mapped to variants associated with a trait
Resource: https://www.ebi.ac.uk/gwas

Genes (10):
MC1R, TYR, HERC2, ASIP, EXOC2, GRM5, IRF4, PPARGC1B, PRDM15, SLC45A2
